Organism: Homo sapiens
Source: DisGeNET, all sources
Class: Disease or Syndrome

Score 0.1 to 0.3 (9):
- APOE (apolipoprotein E)
- CD40LG (CD40 ligand)
- CCR5 (C-C motif chemokine receptor 5)
- EDN1 (endothelin 1)
- KCNJ8 (potassium inwardly rectifying channel subfamily J member 8)
- LOX (lysyl oxidase)
- MMP9 (matrix metallopeptidase 9)
- CCL2 (C-C motif chemokine ligand 2)
- ABCC9 (ATP binding cassette subfamily C member 9)

Score below 0.1, mostly text-mined (20):
VEGFA, GSK3B, TMSB4X, ANGPT1, CSF3, TYMP, EPO, EPOR, FGF2, FGF4, HGF, SCN5A, SPP1, TM7SF2, PROM1, SCO2, NUDT6, RNU6-6P, KLF15, DNAAF1

Disease: Chronic myocardial ischemia
UMLS: C0264694
